Obesity due to melanocortin 4 receptor deficiency
Homo sapiens, Orphanet rare diseases and associated genes

Melanocortin 4 receptor (MC4R) deficiency is the commonest form of monogenic obesity identified so far. MC4R deficiency is characterised by severe obesity, an increase in lean body mass and bone mineral density, increased linear growth in early childhood, hyperphagia beginning in the first year of life and severe hyperinsulinaemia, in the presence of preserved reproductive function.

Identifier: ORPHA:71529
Parent terms: is a Obesity due to congenital leptin resistance

Associated genes (1):
- MC4R (melanocortin 4 receptor): disease-causing germline mutation(s), PMID:10903343
